# herpes simplex

Organism: Homo sapiens
Source: Harmonizome dataset DISEASES Text-mining Gene-Disease Association Evidence Scores
Set type: disease
Association: gene-disease associations from automated text-mining of biomedical literature
Measurement: association by text-mining

A viral infectious disease that results_in_formation_of lesions, located_in mouth, located_in face, located_in genitalia, or located_in hands, has_material_basis_in Human herpesvirus 1 or has_material_basis_in Human herpesvirus 2, which are transmitted_by direct contact with an active lesion or body fluid of an infected person. (Human Disease Ontology, DOID_8566)

Genes (300):
ACKR1, GYPC, UNC93B1, NECTIN1, CD4, ADSS2, TLR3, NFU1, HS3ST5, CD79A, SLC25A18, YY2, IL2, GLB1, GUK1, NBPF8, PPM1M, ZNF35, ATAD2, GGTA1P, TNFRSF14, INIP, IFNA1, MED25, PPP1R15A,
TRAF3, TLR9, C21orf91, NBPF10, DUT, NECTIN2, HVCN1, TTC39A, TK1, PNKP, SRSF11, IRAK4, TNF, TRIT1, IFNB1, PENK, NKAIN2, DTYMK, APOE, SUB1, HLA-DRB5, IRF3, PICALM, POU2F1, HLA-B,
GTF3C1, PTOV1, RCOR1, TLR2, MBP, HS3ST1, IFNA6, FCHSD2, FLG2, IL12RB1, ERVW-1, IKBKG, TBK1, ENY2, EIF3M, EXTL3, B3GAT1, BLOC1S5, ALB, IFNGR2, IL6, CCL5, KDM1A, ZBTB14, STAT1,
OAT, LEMD1, POU3F4, POLI, GH2, PAPSS1, IGF2-AS, FBXO7, KPNA3, GUSB, IPO5, GTF2H1, EZR, TMPO, CARTPT, MED15, KLK12, FER, TCIM, CXCL10, MYD88, FLG, TLR7, CCL3, CALD1,
IFNGR1, CSF2, IRF2, LIM2, CR1, POU2F2, CCR5, BLOC1S3, CD80, HAAO, HLA-C, B2M, CSF2RB, NELFCD, ZNF222, CALB1, TYK2, RNGTT, SLC28A2, PRIM1, LTF, PI3, MPLKIP, CYP3A5, CXCL9,
LGALS4, MED12, CPE, ARHGEF19, HCFC1, OAS2, PTPRU, DHX9, TPP2, MAGEE1, DEFA3, RGPD3, TGOLN2, HOXA2, IL3RA, CH25H, UNG, RRM1, IL10, INSM1, IL7, KLRC2, ADAM2, IL15, IFNG,
CXCL1, CD52, MACROH2A1, ZKSCAN7, FRK, FICD, RNASE1, NR0B1, FCER1G, IFNA2, YWHAH, C5AR2, TGM3, NCR1, SHKBP1, TSLP, H1-5, GH1, ZBTB32, DSC1, TP53, A2M, HSPA9, PVR, GGCT,
EIF2AK2, NGF, FAU, FLVCR2, IRF1, SLC28A1, HLA-A, SMURF1, CAMK2A, GNAT3, H1-1, SCNN1D, CABIN1, ERV3-1, TBX21, KLRG1, TAT, CYP4B1, USH2A, CD209, RELA, DPP6, EOMES, DLX3, MBL2,
FANCB, DCTD, BIRC6, FSTL1, CRP, JUND, CDA, FGF4, EIF2S1, ARTN, SENP1, RANBP2, TPH2, IDO1, PNMA2, CASP14, NPTXR, HMGA2, CTBP1, OR10K2, TSPO, TBP, COA8, TACSTD2, IL1B,
CAMP, USP7, IL18RAP, CDSN, PODXL, LATS1, NFKBIA, YY1, NFIC, CD276, ADA, IL4, CRBN, HAT1, IRF9, SLC29A2, EDA, RBP2, RPL5, POU3F2, CSPG5, GML, GRIA1, SPTA1, PARG,
ADNP, TG, THBS1, POMC, HBB, NR3C1, STAT3, GTF2B, OXA1L, HLA-E, GSTA3, GSTA2, DOCK8, GSTA4, SP1, KLK5, IFNL1, KLK10, CCL27, KLK8, IL31, KLK6, TNFSF4, ARG1, IRF7,
DSG1, KLK1, DFFB, ADAM10, SFTPA1, C4A, HBD, KIF5B, SERPINH1, CCL17, DEFB4A, STAT6, FASN, CNOT2, IFNAR2, PIGA, JPT1, RAG2, APRT, ICAM3, GAPDH, CFD, CXCL11, IDS, GPANK1
